# Precursor B-cell lymphoblastic leukemia

Organism: Homo sapiens
Source: DisGeNET, curated associations
Class: Neoplastic Process

Associated genes (21):
- ABL1 (ABL proto-oncogene 1, non-receptor tyrosine kinase): score 0.40; ORPHANET; 1 papers
- BCR (BCR activator of RhoGEF and GTPase): score 0.40; ORPHANET; 1 papers
- RUNX1 (RUNX family transcription factor 1): score 0.40; ORPHANET; 1 papers
- CDKN2A (cyclin dependent kinase inhibitor 2A): score 0.40; ORPHANET; 1 papers
- ETV6 (ETS variant transcription factor 6): score 0.40; ORPHANET; 1 papers
- IGH (immunoglobulin heavy locus): score 0.40; ORPHANET; 1 papers
- KMT2A (lysine methyltransferase 2A): score 0.40; ORPHANET; 0 papers
- PAX5 (paired box 5): score 0.40; ORPHANET; 4 papers
- PBX1 (PBX homeobox 1): score 0.40; ORPHANET; 0 papers
- TP53 (tumor protein p53): score 0.40; ORPHANET; 1 papers
- IKZF1 (IKAROS family zinc finger 1): score 0.40; ORPHANET; 4 papers
- HLF (HLF transcription factor, PAR bZIP family member): score 0.38; ORPHANET; 1 papers
- TCF3 (transcription factor 3): score 0.36; ORPHANET; 0 papers
- FLT3 (fms related receptor tyrosine kinase 3): score 0.34; ORPHANET; 1 papers
- AFF1 (ALF transcription elongation factor 1): score 0.32; ORPHANET; 0 papers
- FOXP1 (forkhead box P1): score 0.31; ORPHANET; 1 papers
- GATA3 (GATA binding protein 3): score 0.30; ORPHANET; 3 papers
- HLA-C (major histocompatibility complex, class I, C): score 0.30; ORPHANET; 1 papers
- PDGFRA (platelet derived growth factor receptor alpha): score 0.30; ORPHANET; 2 papers
- PIP4K2A (phosphatidylinositol-5-phosphate 4-kinase type 2 alpha): score 0.30; ORPHANET; 1 papers
- AUTS2 (activator of transcription and developmental regulator AUTS2): score 0.30; ORPHANET; 1 papers

UMLS: C1292769
